# anti-Mullerian hormone receptor signaling pathway

Organism: Macaca mulatta
Source: Gene Ontology annotations
Aspect: biological process
Evidence codes: IEA electronic annotation

The series of molecular signals initiated by the binding of anti-Mullerian hormone to its receptor on the surface of a target cell, and ending with the regulation of a downstream cellular process, e.g. transcription. Upon ligand binding, the receptor  forms a complex consisting of two type II and two type I transmembrane serine/threonine kinases. Type II receptors phosphorylate and activate type I receptors which autophosphorylate, then bind and activate SMAD transcriptional regulators.

Genes annotated directly: involved in, IEA (5):
- BMPR1A (bone morphogenetic protein receptor type 1A)
- AMHR2 (anti-Mullerian hormone receptor type 2)
- SMAD5 (SMAD family member 5)
- SMAD1 (SMAD family member 1)
- AMH (anti-Mullerian hormone)

Identifier: GO:1990262
Synonyms: anti-Mullerian hormone signaling pathway
Parent terms: is a cell surface receptor protein serine/threonine kinase signaling pathway
